# threonine-type endopeptidase activity

Organism: Arabidopsis thaliana
Source: Gene Ontology annotations
Aspect: molecular function
Evidence codes: IBA biological aspect of ancestor; IEA electronic annotation

Catalysis of the hydrolysis of internal peptide bonds in a polypeptide chain by a mechanism in which the hydroxyl group of a threonine residue at the active center acts as a nucleophile.

Genes annotated directly (1):
- AT4G00590 (N-terminal nucleophile aminohydrolases (Ntn hydrolases) superfamily protein): enables, IEA; IBA

Genes annotated directly: enables, IEA (5):
- AT3G26340 (N-terminal nucleophile aminohydrolases (Ntn hydrolases) superfamily protein)
- PBA1 (N-terminal nucleophile aminohydrolases (Ntn hydrolases) superfamily protein)
- PBB1 (N-terminal nucleophile aminohydrolases (Ntn hydrolases) superfamily protein)
- PBB2 (20S proteasome beta subunit PBB2)
- PBE1 (20S proteasome beta subunit E1)

Identifier: GO:0004298
Synonyms: threonine endopeptidase activity
Parent terms: is a endopeptidase activity; is a threonine-type peptidase activity
